Set: PMC10378789__F2
Species: Homo sapiens
Database: Harmonizome dataset PFOCR Pathway Figure Associations 2024
Description: Revisiting the Role of Autophagy in Cardiac Differentiation: A Comprehensive Review of Interplay with Other Signaling Pathways (Pathway Figure Optical Character Recognition, )
Study: PMC10378789
Link: https://pfocr.wikipathways.org/figures/PMC10378789__F2.html
Set type: pathway
Association: protein-pathway associations extracted from figures in published literature
Measurement: association by literature curation

Genes (14):
ATG10, ATG12, ATG13, ATG14, ATG16L1, ATG3, ATG4B, ATG5, ATG7, BCL2, C6, MTOR, PDK1, ULK1
